Organism: Homo sapiens
Source: Harmonizome dataset GeneRIF Biological Term Annotations
Set type: biological term
Association: gene-biological term associations from literature-supported statements describing functions of genes
Measurement: association by literature curation

Genes (254):
CLCF1, FRS2, SLC17A6, CASP8, ITGB2, FPR1, EXOC5, PDPK1, BAG6, GCNT3, MON2, MED25, DRD2, PDCD6IP, C5AR1, CEP83, CDCA5, NCALD, S100A4, BUB1, MAP2K2, NFATC2, MMP3, SLC6A13, TLR4,
MAP2K4, F8, CXCR4, PSEN1, SLC17A7, EIF1AX, VTI1B, CDK4, MTOR, PPP3CA, OXSR1, CRKL, LCP1, TLR7, BID, SEMA4D, HBB, RAB8A, HTR2C, PSMD4, DIABLO, LANCL2, IL1RAP, PI4K2A, GPR183,
SCARB1, VKORC1, PEX3, ACE, IKBKB, OFD1, ORM1, SPTA1, AGR2, CD247, GBP2, ECT2, STXBP1, PLXNB1, MYD88, MAPK1, GCG, SRPK2, DOK2, AGTR1, RPTOR, ARRB2, SRPK1, EGFR, SLC6A11,
DNM1, ALB, ODAD3, ICAM1, ALOX5, ISG15, PEX5, MAL, EIF3A, RP2, STK39, CYP17A1, VWF, CDKN1B, NODAL, NPM1, F7, CHRNA7, ASIC1, GUCY2C, MYC, IRF1, ERCC1, ADAMTS13, SULT1A3,
ABCB1, ERBB3, CSNK1D, GUCY2D, PLK1, AKR1D1, KCNH2, ARL3, GUCA1A, CALCR, C1GALT1, VCAM1, AXL, EPB41, SLC6A3, NRBP1, CRIPTO, PPP3R1, SUOX, AFM, NFKB2, CRK, HIF1A, TFAP4, MMP9,
NRXN1, GAB1, SHC4, ING2, TXN, SPTB, MMP2, RBPJ, TNFRSF8, NQO1, OLR1, ITK, BCL2L1, ADAP1, PRPF40A, TERF2, DAOA, MAPK14, AHR, BTRC, PLA2G4A, LCK, ATF4, NOTCH1, ITGA4,
CADM1, GJB1, NTRK2, SPG11, CD209, CSE1L, PREP, DRD1, CHEK2, HP, HBA1, TP53, TERF1, NCR3, CYP3A4, AKT1, KDM1A, KIT, PCNA, ERBB2, SCN4B, SLC17A8, GLP2R, RPH3A, ODAD1,
GAB2, TRIO, CHRM1, SULT1E1, KRT4, ADD1, LAT, STAT3, NUP42, PTGS1, PRKAR2A, FOXO3, MR1, CFP, PLIN1, DRD3, GCC2, MAPK10, LY96, RB1, ARR3, CYP7B1, AKAP8L, CSNK2B, PI4K2B,
CAV1, NEWENTRY, CLTC, MAPKAPK2, DPP4, FPR2, GJB2, F3, WNK1, BCL2L10, GFPT1, IL15, SULT1A1, ADORA2A, AP5B1, CFTR, ACE2, MAP2K1, SYTL1, RUVBL2, C5, SRMS, SNAP23, GRK2, CYBB,
MAML1, ITGAV, ERBB4, CCR5, SRC, WDR62, CNTFR, ULK1, ZFYVE26, PEX19, HTT, XIAP, AKR1C4, MAPK3, DOK1, HCK, ADRM1, CYP2J2, ADRB2, ENPP7, ATF6, VAMP2, AQP2, FASN, KLK3,
SYTL2, GRM5, HDAC4, SMAD4

Gene list: docking
